Phenotype: larval dorsal VUM motor neuron of abdominal 5 neuromere
Species: Drosophila melanogaster
Database: FlyBase phenotype annotations (phenotypic class, or the anatomical structure affected)
Description: Larval dorsal VUM motor neuron with its soma in the abdominal 5 neuromere. It forms type II synapses to a muscle cell of abdominal 5 dorsal transverse muscle 1 and a muscle cell of abdominal 5 dorsal oblique muscle 4 and a muscle cell of abdominal 5 dorsal acute muscle 3 and a muscle cell of abdominal 5 dorsal oblique muscle 3 and a muscle cell of abdominal 5 dorsal acute muscle 1 and a muscle cell of abdominal 5 dorsal oblique muscle 5 and a muscle cell of abdominal 5 dorsal oblique muscle 2 and a muscle cell of abdominal 5 dorsal acute muscle 2 and a muscle cell of abdominal 5 dorsal oblique muscle 1 and a muscle cell of abdominal 5 lateral longitudinal muscle 1.
Identifier: FBbt:00002244
Synonyms: A5 A1-7 MNISN-II; A5 dorsal VUM MN; abdominal 5 A1-7 MNISN-II; abdominal 5 dorsal VUM MN; abdominal 5 dorsal VUM motor neuron; abdominal 5 VUM1 neuron
Parent terms: is a larval abdominal 5 neuron; is a larval A1-7-innervating dorsal VUM motor neuron

Genes whose perturbation gives this phenotype (3):
- oc (ocelliless): oc<9> PMID:1997208
- sim (single-minded): sim<2> PMID:1997208
- sli (slit): sli<2> PMID:1997208
